# T-cell adult acute lymphocytic leukemia

Organism: Danio rerio
Source: Alliance of Genome Resources disease annotations
Evidence codes: IEA electronic annotation

An adult acute lymphocytic leukemia occurring in adults and that has material basis in T cells.

Associated genes (3):
- cntn2 (contactin 2): implicated via orthology, IEA based on Cntn2 (Mmu)
- zeb2a (zinc finger E-box binding homeobox 2a): implicated via orthology, IEA based on Zeb2 (Mmu)
- zeb2b (zinc finger E-box binding homeobox 2b): implicated via orthology, IEA based on Zeb2 (Mmu)

Identifier: DOID:5602
Synonyms: acute adult T-cell leukemia-lymphoma; adult precursor T lymphoblastic leukemia
Parent terms: is a T-cell acute lymphoblastic leukemia; is a adult acute lymphocytic leukemia
